# Chronic osteomyelitis

Organism: Homo sapiens
Source: DisGeNET, all sources
Class: Disease or Syndrome

Score 0.1 to 0.3 (3):
ACYP2, MYNN, ZBTB46

Score below 0.1, mostly text-mined (18):
IL6, TNF, SMUG1, CRP, IL1B, IL2, IL2RA, IL4, ISG20, LAG3, STMN1, TSPAN31, STAT5A, STAT5B, IKBKG, FOXP3, TXNDC12, NANS

UMLS: C0008707
